Set: STK3
Organism: Homo sapiens
Source: Harmonizome dataset PhosphoSitePlus Substrates of Kinases
Set type: kinase
Association: substrate-kinase associations from low-throughput or high-throughput phosphoproteomics data
Measurement: association by data aggregation
serine/threonine kinase 3. This gene encodes a serine/threonine protein kinase activated by proapoptotic molecules indicating the encoded protein functions as a growth suppressor. Cleavage of the protein product by caspase removes the inhibitory C-terminal portion. The N-terminal portion is transported to the nucleus where it homodimerizes to form the active kinase which promotes the condensation of chromatin during apoptosis. Multiple transcript variants encoding different isoforms have been found for this gene. [provided by RefSeq, Jan 2012] (NCBI Entrez Gene Database, 6788)
Link: http://www.ncbi.nlm.nih.gov/gene/6788

Genes (8):
ABL1, LATS1, MOB1A, MOB1B, NEK2, SAV1, STK3, YAP1
